Organism: Homo sapiens
Source: Human Phenotype Ontology gene annotations

Genes with this phenotype in their diseases (1):
- LORICRIN (loricrin cornified envelope precursor protein): Keratoderma hereditarium mutilans with ichthyosis (ORPHA:79395, frequent)

Phenotype: Scaling skin on fingertip
Loss of the outer layer of the epidermis in large, scale-like flakes localized to one or more fingertips.
Identifier: HP:0025525
Parent terms: is a Scaling skin
